Organism: Rattus norvegicus
Source: Gene Ontology annotations
Aspect: biological process
Evidence codes: IBA biological aspect of ancestor; IEA electronic annotation; IMP mutant phenotype; ISO sequence orthology; ISS sequence or structural similarity

Genes annotated directly (5):
- Itga4 (integrin subunit alpha 4): involved in, IMP PMID:7680140
- Lck (LCK proto-oncogene, Src family tyrosine kinase): involved in, ISO
- Mdk (midkine): involved in, ISS; IEA; ISO
- Ptafr (platelet-activating factor receptor): involved in, IMP PMID:8592427
- Skap1 (src kinase associated phosphoprotein 1): involved in, IBA; ISO

Further genes annotated to more specific terms (253):
Hspd1, Il15, Prkaa1, Ap3b1, Sell, RT1-Bb, Igfbp2, Rela, RT1-Ba, Ikzf1, Rasgrp1, Ppp3ca, Nckap1l, RT1-DMa, Zbtb1, Has2, Ager, Il4r, Il4, RT1-DMb, Cd24, Rara, Ccl21, Adam8, Nkap,
Ephb4, Il2rg, Il4i1, Nfkbiz, Gata3, Cd46, Cd3e, Itgal, Pck1, Brd4, Carmil2, Ccl5, Il12rb1, Il23r, Dpp4, Cd1d1, Tyk2, Bad, Ripk2, Ihh, Tnfrsf14, Irgm, Il23a, Spta1, Cd47,
Foxp3, Vav1, Icoslg, Mir30b, Alox5, Ambra1, Zbtb16, Cd44, Icam1, Tnf, Efnb3, Rag1, Stat5b, ENSRNOG00000065699, Cd27, Ap3d1, Pdcd1lg2, Nr5a2, Sirpa, Selenok, Shh, Lef1, Il6, Tnfsf4, Lilrb4,
Xcl1, Pnp, Irak1, Gimap5, Cd274, Fcho1, Cd74, Gp1ba, Brd2, Lgals1, Epha4, Adk, Il7r, Bcl10, Vsir, Sox13, Il12b, Mir326, Il6st, Xbp1, Syk, Cd28, Il1rl2, Sox12, Coro1a,
Flot2, Il1b, Klhl25, Cd5, Tnfsf11, Il2ra, Zap70, Cd6, Tnfsf14, Il12rb2, Sox4, Ptprc, Cd83, Capn1, Ephb6, Sart1, Cd276, Tfrc, Cyrib, Fut4, Tnfrsf13c, RT1-CE16, Nfat5, Dnaja3, Cd40lg,
Ccdc88b, Gcnt1, Btn2a2, Cd55, Shb, Socs5, Gli3, Ccl19, Aif1, Abl1, Nfkbid, Stat5a, Chst2, Gpam, Lep, Hlx, Pycard, Sele, Cyld, Spn, Zp4, RT1-Da, Klhl22, Slamf1, Egr3,
Dusp10, Hmgb1, 4930438A08Rikl, Ywhag, Mir21, RT1-Ha, Cd80, Cd160, Mir92a1, Tnfsf9, Il2, Il36b, Malt1, Epo, Zbtb7b, Icos, Anxa1, Mir92a2, Cd4, Zmiz1, Il12a, Tgfb1, B2m, Slc7a1, Foxo3,
Jak2, Lao1, Nlrp3, Dock8, Ccl2, Hes1, Opa1, Prkcq, St3gal4, Cav1, Elane, Card11, RT1-B, Prkcz, Ets1, Hspd1l1, Pawr, Lgals5, Cd209d, Fadd, Efnb1, Rhoa, Dhps, Nr4a3, Ifng,
Runx1, Rasal3, Havcr2, Pik3r6, Efnb2, Kat5, Bmi1, Mir214, Cbfb, Blm, Thy1, Igf1, Bcl6, Runx3, Fut7, Itgb2, Lgals8, RT1-Db1, Cd86, Abl2, Fbxo38, Selp, Gpr65, Tgfbr2, Rhoh,
Vtcn1, Traf6, Jak3, Il18, Ccr7, Vnn1, Il1a, RT1-M3-1, Igf2, Sash3, Slc4a1, Tnfsf13b, Nck1, Il21, Ccr2, Btnl2, Cd81, Socs1, RT1-A2, Zp3, Ptpn22, Cd59b, Nck2, Chst4, Il7,
Ada, Ep300, Vcam1

GO term: positive regulation of leukocyte cell-cell adhesion
Any process that activates or increases the frequency, rate or extent of leukocyte cell-cell adhesion.
Identifier: GO:1903039
Synonyms: positive regulation of leukocyte adhesion; positive regulation of leukocyte cell adhesion; up regulation of leukocyte adhesion; up regulation of leukocyte cell adhesion; up regulation of leukocyte cell-cell adhesion; up-regulation of leukocyte adhesion
Parent terms: is a positive regulation of cell-cell adhesion; is a regulation of leukocyte cell-cell adhesion
Regulates: positively regulates leukocyte cell-cell adhesion
Child terms with annotated genes: positive regulation of T cell activation (228); positive regulation of monocyte aggregation (3); positive regulation of leukocyte adhesion to vascular endothelial cell (33)
